# malate metabolic process

Organism: Candida dubliniensis CD36
Source: Gene Ontology annotations
Aspect: biological process
Evidence codes: IEA electronic annotation

The chemical reactions and pathways involving malate, the anion of hydroxybutanedioic acid, a chiral hydroxydicarboxylic acid. The (+) enantiomer is an important intermediate in metabolism as a component of both the TCA cycle and the glyoxylate cycle.

Genes annotated directly: acts upstream of or within, IEA (4):
- MAE1 (malate dehydrogenase (oxaloacetate-decarboxylating))
- MDH1 (malate dehydrogenase)
- MDH1-1 (malate dehydrogenase)
- MDH1-3 (malate dehydrogenase)

Identifier: GO:0006108
Synonyms: malate metabolism
Parent terms: is a dicarboxylic acid metabolic process
